Organism: Homo sapiens
Source: Enrichr library Orphanet Augmented 2021
Set type: genes associated with a disease
Resource: http://www.orphadata.org/

Genes (102):
ACTN4, ANXA5, ARCN1, ARF4, B4GALT1, BMP1, C11orf24, CALR, CALU, CD151, CHPF2, COPA, COPB1, COPB2, COPG1, CREB3L2, DAP, DDOST, DNAJB11, ENTPD7, ERLIN1, EXT2, FNDC3B, GALNT2, GANAB,
GLB1, GMPPA, GORASP2, HDLBP, HEXB, HM13, HSP90B1, HSPA5, HYOU1, ITGB1, KDELR1, KDELR2, KDELR3, LMAN1, LMAN2, LMNA, LRRC59, MANF, MGAT2, MYDGF, MYO1C, NAGLU, NCSTN, NIBAN2, OSTC,
P4HB, PDIA3, PDIA4, PDIA5, PDIA6, PIGT, PLOD1, PLOD3, POFUT1, PPIB, PRDX4, PRRC1, QSOX1, RNPEP, RPN1, RPN2, RRBP1, SDF4, SEC13, SEC24A, SEC24D, SEC31A, SEC61A1, SERINC2, SERPINH1,
SHC1, SLC1A5, SLC35A2, SLC35B2, SLC35C1, SLC39A1, SLC39A7, SLC4A2, SLC52A2, SND1, SRPRA, SSR3, STT3A, SURF4, TBL2, TFG, TM9SF1, TMED2, TMED9, TMEM214, TNFRSF12A, TRAM1, TRAM2, TUBA1C, TXNDC5,
UGDH, ZDHHC5

Gene set: Cole-Carpenter syndrome ORPHA:2050
